Organism: Homo sapiens
Source: MSigDB 2026.2.Hs, GO molecular function

Members (52):
- ANKRD42 (ankyrin repeat domain 42)
- CASP3 (caspase 3)
- CCNA1 (cyclin A1)
- CCNA2 (cyclin A2)
- CCNB1 (cyclin B1)
- CCNB2 (cyclin B2)
- CCNB3 (cyclin B3)
- CCNC (cyclin C)
- CCND1 (cyclin D1)
- CCND2 (cyclin D2)
- CCND3 (cyclin D3)
- CCNE1 (cyclin E1)
- CCNE2 (cyclin E2)
- CCNF (cyclin F)
- CCNG1 (cyclin G1)
- CCNG2 (cyclin G2)
- CCNH (cyclin H)
- CCNI (cyclin I)
- CCNI2 (cyclin I family member 2)
- CCNJ (cyclin J)
- CCNJL (cyclin J like)
- CCNK (cyclin K)
- CCNL1 (cyclin L1)
- CCNL2 (cyclin L2)
- CCNO (cyclin O)
- CCNP (cyclin P)
- CCNQ (cyclin Q)
- CCNT1 (cyclin T1)
- CCNT2 (cyclin T2)
- CCNY (cyclin Y)
- CCNYL1 (cyclin Y like 1)
- CCNYL1B (cyclin Y like 1B)
- CCNYL2 (cyclin Y like 2 (pseudogene))
- CDK4 (cyclin dependent kinase 4)
- CDK5R1 (cyclin dependent kinase 5 regulatory subunit 1)
- CDK5R2 (cyclin dependent kinase 5 regulatory subunit 2)
- CDKN1A (cyclin dependent kinase inhibitor 1A)
- CDKN1B (cyclin dependent kinase inhibitor 1B)
- CDKN1C (cyclin dependent kinase inhibitor 1C)
- CDKN2A (cyclin dependent kinase inhibitor 2A)
- CDKN2B (cyclin dependent kinase inhibitor 2B)
- CDKN2C (cyclin dependent kinase inhibitor 2C)
- CDKN2D (cyclin dependent kinase inhibitor 2D)
- CKS1B (CDC28 protein kinase regulatory subunit 1B)
- CKS2 (CDC28 protein kinase regulatory subunit 2)
- CNPPD1 (cyclin Pas1/PHO80 domain containing 1)
- HEXIM1 (HEXIM P-TEFb complex subunit 1)
- HEXIM2 (HEXIM P-TEFb complex subunit 2)
- INCA1 (inhibitor of CDK, cyclin A1 interacting protein 1)
- KAT2B (lysine acetyltransferase 2B)
- MNAT1 (MNAT1 component of CDK activating kinase)
- SAP30BP (SAP30 binding protein)

Gene set: GOMF_CYCLIN_DEPENDENT_PROTEIN_KINASE_REGULATOR_ACTIVITY
cyclin-dependent protein kinase regulator activity
Exact source: GO:0019914
